Organism: Homo sapiens
Source: Harmonizome dataset GeneRIF Biological Term Annotations
Set type: biological term
Association: gene-biological term associations from literature-supported statements describing functions of genes
Measurement: association by literature curation

Genes (10):
- ATF4 (activating transcription factor 4)
- ELAVL1 (ELAV like RNA binding protein 1)
- GAK (cyclin G associated kinase)
- GDF15 (growth differentiation factor 15)
- HIF1A (hypoxia inducible factor 1 subunit alpha)
- IRAK4 (interleukin 1 receptor associated kinase 4)
- MUC5AC (mucin 5AC, oligomeric mucus/gel-forming)
- PANK2 (pantothenate kinase 2)
- TP53 (tumor protein p53)
- TRIB3 (tribbles pseudokinase 3)

Gene set: anoxia
absence or almost complete absence of oxygen from inspired gases, in blood or tissues (Mammalian Phenotype Ontology, MP_0002316)
